hereditary nonpolyposis colorectal cancer type 8
Rattus norvegicus, Alliance of Genome Resources disease annotations

A Lynch syndrome that has material basis in heterozygous deletion of the 3' part of the EPCAM gene and intergenic regions adjacent to the MSH2 gene on chromosome 2p21. This results in transcriptional read-through and silencing of MSH2 in tissues expressing EPCAM.

Identifier: DOID:0070270
Synonyms: HNPCC8; LYNCH SYNDROME 8
Parent terms: is a chromosomal deletion syndrome; is a Lynch syndrome
Evidence codes: IEA electronic annotation

Associated genes (2):
- Epcam (epithelial cell adhesion molecule): implicated via orthology, IEA based on EPCAM (Hsa)
- Msh2 (mutS homolog 2): implicated via orthology, IEA based on MSH2 (Sce)
